# GO0070932 histone h3 deacetylation

Organism: Homo sapiens
Source: miEAA, miRWalk GO mature

microRNAs (36):
hsa-miR-199a-5p, hsa-miR-217-5p, hsa-miR-671-5p, hsa-let-7c-5p, hsa-miR-1-3p, hsa-miR-181c-5p, hsa-miR-138-5p, hsa-miR-320a-3p, hsa-miR-140-5p, hsa-miR-92a-3p, hsa-miR-615-3p, hsa-miR-216a-5p, hsa-miR-215-5p, hsa-miR-192-5p, hsa-miR-484, hsa-miR-331-3p, hsa-miR-196a-5p, hsa-let-7b-5p, hsa-miR-181a-5p, hsa-miR-30a-5p, hsa-miR-30c-5p, hsa-miR-22-3p, hsa-miR-34a-5p, hsa-miR-449b-5p, hsa-miR-29b-3p,
hsa-miR-132-3p, hsa-miR-128-3p, hsa-miR-449a, hsa-miR-24-3p, hsa-let-7d-5p, hsa-miR-335-5p, hsa-miR-365a-3p, hsa-miR-124-3p, hsa-miR-181b-5p, hsa-miR-9-5p, hsa-let-7a-5p
